Downregulation of SMAD2/3:SMAD4 transcriptional activity
Homo sapiens, miEAA, miRPathDB Reactome mature

microRNAs (45):
- hsa-miR-548f-5p
- hsa-miR-130a-3p
- hsa-miR-454-3p
- hsa-miR-519a-3p
- hsa-miR-6730-5p
- hsa-miR-4799-5p
- hsa-miR-31-5p
- hsa-miR-548g-5p
- hsa-miR-301a-3p
- hsa-miR-651-3p
- hsa-miR-5002-3p
- hsa-miR-19b-3p
- hsa-miR-449b-5p
- hsa-miR-148a-3p
- hsa-miR-145-5p
- hsa-miR-15b-5p
- hsa-miR-144-5p
- hsa-miR-34a-3p
- hsa-miR-19a-3p
- hsa-miR-323a-3p
- hsa-miR-548x-5p
- hsa-miR-34c-5p
- hsa-miR-4260
- hsa-miR-519b-3p
- hsa-miR-18a-5p
- hsa-miR-23b-3p
- hsa-miR-1468-3p
- hsa-miR-708-5p
- hsa-miR-653-5p
- hsa-miR-615-3p
- hsa-miR-4295
- hsa-miR-484
- hsa-miR-3666
- hsa-miR-376c-3p
- hsa-miR-6716-5p
- hsa-miR-130b-3p
- hsa-miR-301b-3p
- hsa-miR-99a-5p
- hsa-miR-452-5p
- hsa-miR-449a
- hsa-miR-503-5p
- hsa-miR-548aj-5p
- hsa-miR-519c-3p
- hsa-miR-6820-5p
- hsa-miR-16-5p
